ZNF192P2
Homo sapiens, miEAA, NPInter mature

microRNAs (3):
hsa-miR-4262 hsa-miR-181b-3p hsa-miR-493-5p
